Organism: Homo sapiens
Source: Enrichr library ENCODE TF ChIP-seq 2015 (part 1 of 2)
Set type: target genes near binding peaks of a transcription factor in ChIP experiments
Resource: http://genome.ucsc.edu/ENCODE/downloads.html

Genes (3050):
GGA1, ABHD3, THAP11, CWF19L1, ERCC1, LOC100306951, ARL2, MIR4707, ZNF251, CDADC1, SAMHD1, PPP1R21, SNRNP48, SSR2, GRAPL, GCC2, ORC3, FERRY3, GMDS, TMTC3, GNB1, B3GNT2, ZC3HAV1, BTN2A1, MOGS,
PAN2, CNIH4, ZNF493, FKBPL, FAM218A, RBM4, TRIP4, LOC728739, RRP36, TTC32, PPIL3, LINC00426, BLNK, ATG4C, QPCTL, LOC645166, ERCC6L, ZNF8, ZNF155, CYB561D2, PIAS4, TMEM70, COTL1, LEMD2, ACBD6,
TSC2, LOC147727, LOC642852, PATL1, BCL2L2, NUP85, LRWD1, TFAM, MRPL20, TAF1C, PKD2, TIMP1, MXI1, SUFU, GFM2, CEP55, TBC1D7, MAD2L1BP, GGCX, EIF2B1, RPUSD4, MRPL30, FBXO46, INPP5B, ZNF410,
EXO5, GLB1L, ING4, MIR2110, H2AC14, ZNF670-ZNF695, GATD1, WASHC4, ATP6V1C1, MAPK6, POLR3K, FECH, FPGT-TNNI3K, KLHL20, ZNF443, AKAP8L, ZCCHC9, E2F7, RFC1, PCBD2, H2AZ2, CYRIB, HSF2BP, FAM43A, RPS6KB1,
FABP5P3, XRCC4, EXOC7, GTF3C6, FRS2, ABHD14B, ERO1B, HELZ, FAF1, PNPT1, BTBD10, SND1, ZFP30, MIR3917, LENEP, CCNT1, ACADS, KDM4B, CPSF1, LMNB2, AP2B1, ZNF346, RBM23, KBTBD6, ZFYVE1,
HMSD, DARS2, WDR76, ARFGEF1, ENTPD3-AS1, ARMCX3, AIRIM, COMMD1, DRG1, MARCKSL1, ZNF530, SAXO6, TNFAIP8L2-SCNM1, DEF6, MRPL52, LRPPRC, DCAF7, RIOX2, ABCB7, PCYOX1, POMP, LILRB1, CEACAM21, ZNG1E, RINL,
STX4, ADH5, RAB30, RRP7BP, TMEM59, BABAM2, POLR2G, MED4, FASTK, ZW10, CXCR3, ULK4, BCL2L2-PABPN1, SDHA, ZNF235, KRT10-AS1, ZNF726, PARL, WASF2, PI4KAP2, EIF3M, MAN1A2, IFI44, CMTM3, POLR2C,
IDH3G, TRAPPC6B, ZNF441, CCDC85B, DIAPH3, RPS6KA3, ZNF30, ACYP1, LINC01547, ZNF783, TCTN1, LINC00921, ANKRD31, SLC46A3, RBM45, MCUR1, NUSAP1, C5orf15, SDF2, SLC9A7, STIL, GNPAT, CD2AP, QTRT2, PLXNB2,
ITGB3BP, GTF2E1, MDH2, ZNF252P, PFKM, FASTKD2, MICAL1, ELMO2, CCDC80, MMACHC, PINX1, SLC19A2, MRPL39, TAF4B, AKAP1, SELENOI, LOC100630923, TDP2, MARCHF6, GLIPR1L2, ZDHHC13, TM9SF2, MAP7D1, COG6, LRRC28,
MAGOHB, GAK, FASTKD5, LINC00336, AGPAT5, JPX, HDAC2, MARCHF3, ABCD4, PRORSD1P, CIAO3, BCL2L13, PSME2, ZNF836, PLEKHM3, ABHD5, SLC39A9, SPRED2, GPATCH4, UMPS, FPGT, CASP8AP2, ACER2, TYW1, LOC100506844,
EHHADH, CCDC163, SH3BGR, MRGBP, FAM117A, RAP2B, TRAPPC6A, CTDSPL2, TMEM87A, DDIAS, C1orf122, CAMTA2, LIN7C, HDAC1, GOLGA4, COA1, UFSP2, JRK, BLMH, TERF1, CDC23, STX18, MAST2, HIPK1, SRSF11,
RHOB, PALS1, MRPL37, LATS1, SRSF9, POLR2L, EAF2, YBX1, IFT70B, LOC254128, RPE, APOLD1, VPS37A, CALM1, H2BC18, SNORD55, APOL1, RADX, VBP1, SNRNP40, ETAA1, GSTT1, RCBTB1, CHAF1B, ESRRA,
TRIM25, SKIC3, MPI, GRPEL2, RTCA, SNORA71B, PBK, TOR1AIP2, ACLY, TXNDC16, MED8, C15orf61, ARL6IP1, CBR1, MIR4482, APMAP, SLTM, MTREX, ARID4A, NMD3, BASP1, POC1A, MIR4530, TNFRSF1B, CPXM1,
SELENOT, SNORD119, HCK, ARL15, NAT14, ZDHHC3, FBL, LOC595101, EXOC4, PDCD11, GINS1, DPP7, TAF1B, LOC100270804, MCPH1, LOC100507600, FAM114A2, ZNF256, SLC16A10, SNX29, MTMR1, NRBP1, RNF115, PPWD1, MEGF8,
C8orf82, STOML1, GADD45G, ZNF724, PSMD2, INTS8, H3C4, DZANK1, BAK1, STEEP1, PLCXD2, NDOR1, ZCCHC4, ZNF442, CEP78, DGCR6L, CETN3, ZNF266, EIF2B2, ITCH, RNF166, WDR5B, ABCB6, SNORA6, GALNT10,
ATPAF2, NME7, ATP5PD, VPS26C, DLST, FTH1P3, ZNF664-FAM101A, ZNF664, TXNRD1, AP5S1, LRRC36, ALKBH1, KDM2A, ZNF626, MTO1, TAF6, STAT2, PYGO2, SDHC, CDK6, YJU2B, BRCA1, SIN3B, TYW1B, TRIM38, CEP41,
NR1H2, THADA, FIGNL1, METTL21A, HIGD1A, KDM5C, ADPRS, FSAF1, SAE1, IFIT5, AP5M1, ARHGAP18, GCH1, TRIM56, SLC35A3, PHF6, ABCB8, ZNF132, HYCC1, OTUD5, RUSF1, ELP3, ZBTB20, GLRX3, ZNF461,
GNAI3, LETM1, CRTAP, SLC10A7, TEFM, ZNF814, NOP9, IBA57, ZNF670, RNU5D-1, FUNDC1, BLTP3A, TOR1A, ARF3, BBLN, KCNK5, LRIG3, GLMP, GTF2H1, MRPS35, SLCO4A1, GLOD4, CDK5RAP3, SLC9A6, RPL26,
DDX23, SMARCC1, LAS1L, RABGAP1, ZBTB1, UNC45A, MRPS16, KLC4, THAP5, SNAI1, ZNF138, PIK3C3, RPAP1, ZNF529, ETHE1, ISCA2, HTATSF1, SAR1A, PLPBP, NCKAP1L, RWDD2A, TEX30, KIF20B, TMEM156, CATSPERE,
RARS1, NDUFAF1, SLC35F6, OSR2, NSDHL, CHCHD3, NECAP1, ZNF611, CTU2, POLR2F, ZNF681, CALCRL, SPIDR, YIPF2, FAN1, CBX4, POLR1C, ZNF23, ABHD13, ZBTB4, PIGC, CCZ1, CHCHD1, ZBTB35, UPF1,
NUMA1, ZFAND2B, MTIF3, CLTC, DHRS7B, C1D, ZNF546, CD302, NAGK, SPATA7, ZNF347, TTC27, RRS1, ZFP37, GARS1, ERLEC1, BORA, NTPCR, TUBB2A, SDCCAG8, TBC1D10C, TSPYL2, PHF5A, LOC646626, APPBP2,
ACAD11, CDC73, GATC, RAD21-AS1, MRPL21, SERINC1, RPS16, BSCL2, SPG21, RAB14, TIPE2, METAP2, FAHD2A, POM121, HAGH, SUGT1, BLOC1S1, CMAS, TLR9, SS18L2, GUSBP4, SMARCD1, SIKE1, UBE2D4, ERI2,
ZNF528, POFUT1, C1QBP, CEBPZ, CEP290, NARS1, OSBPL7, TMEM256, RNF26, TRMT61A, DCAF5, LOC92249, MICU1, LOC375190, TMF1, DCUN1D4, UBXN4, WTAP, ZNF22-AS1, PRDX6, ZNF585A, LTN1, CHCHD2, STYXL1, RSL1D1,
RIPK2, RAB5C, RPS6KC1, PIP4K2C, UBE3C, STK16, WDR35, CPEB4, C6orf89, ATR, DPH6, ERMAP, RAP1A, ARSG, ZNF148, AKAP10, RUNX3, RARS2, MTIF2, HECTD3, SPIN3, DDA1, DDI2, TOMM20, YTHDC2,
TAF6L, TMEM97, JUNB, PCGF3, BTBD6, ESCO2, EDEM2, CHTOP, ZNF777, RPTOR, DCP2, E2F6, AAGAB, ZNG1C, CTNS, ZNF527, LOC100289341, LSM1, SNX4, ZNF14, TIRAP, PUS7L, FAM185A, ZNF433, KLF5,
RAB7A, PSMD8, PPP1CA, SLC66A1, SMDT1, NUDT21, AQR, UBE3A, PFKFB3, FLYWCH1, ZNF48, MED12, SLC10A3, DDX51, DNAJB14, ANO9, TMSB10, C22orf23, PPCS, COMMD4, PIGF, PMF1, LOC100507240, LOC727849, EID2,
EYA3, THOC2, UBL5, EIF3G, ANAPC11, ZNF684, TMEM256-PLSCR3, ZDHHC7, DEMA1, ZNF202, EIF2S3, MPHOSPH8, EIF3F, TWF1, PIAS2, HELQ, CCDC28A, PGBD1, ULK3, FAM53B, LOC100505715, RPL39L, LTA4H, H2AC15, ZNF225,
HSD17B10, CDKN2AIP, PLPP6, TMCO6, GFUS, RRP1, ACSL3, CAND1, CPTP, FBXL6, ZNF610, AP1B1, MOAP1, SMC4, DHX36, RGS2, CHD2, OTUD7B, C21orf91, ANXA5, SNURF, CSNK1G3, ZNF436-AS1, SASH3, ZNF197,
ATP6V0C, PPIH, RAMAC, HSF2, ESYT2, FAM24B, WDR33, SEC22C, STARD3NL, PSMD7, LYSET, RBBP9, NFATC2IP, LOC100507053, KIF20A, USP18, KIFBP, MKRN1, RSPRY1, CCDC152, ZDHHC21, IDH2, HNRNPM, BTD, KDM5B,
RBM22, PDHB, STK11IP, FDPS, PPHLN1, PIK3CA, CUL2, AK9, LUC7L3, UBA7, TYK2, RNPC3, ZFP41, NOSIP, MED10, SUV39H1, DDX12P, INTS14, CCNA2, TMEM167A, RIPK3, SECISBP2, CRTC1, CSTF2T, HNRNPLL,
MLEC, ZNF285, ZBTB26, IER2, POR, CDKN1A, RALBP1, ZNF17, PAFAH1B1, HIC2, DNM1P46, WDR7, ME1, SPOUT1, NSUN6, OPTN, SPG7, NETO2, S1PR2, SLC35B1, COMMD2, MEA1, MRPL35, GALNS, BOLA1,
STAU2, SCO1, SMAD1, PEAK1, ZNF136, LOC100505783, SNORD52, AFG2A, SLC29A1, TBL2, ACP1, STK11, WDR54, DNAJC3, GTF3C4, GCDH, PA2G4, TMEM141, TLE4, GPSM2, ZNF564, TRIP11, LOC155060, DCTN6, ANKRD36,
GXYLT1, ASB7, AKR1A1, RETSAT, RFXAP, SMYD4, SLC52A2, SAT2, THAP9, GPR107, NUP133, RWDD4, POLR2H, ECH1, ATP1A1, LCLAT1, BDH2, BCAS2, VPS9D1, GTSF1, HAVCR2, ZNF665, MIS18BP1, FANCM, ETV3,
DDX47, ABI2, ZNF331, ZNF565, GMPPA, CTR9, MFN1, OIP5-AS1, ARFIP2, H2AJ, SUMO3, LOC284385, MIR4754, PLEKHF2, LCMT1, MORN2, UQCRC2, WDCP, STK38, TOMM22, ZNF563, NUDT16L1, ATG10, CCDC126, PHF21A,
UBE4A, E2F4, CWC22, CYLD, NOX5, STYX, MOSPD2, TBC1D9B, CCDC82, ALKBH4, TAF11, XPR1, TCEAL8, SEC11C, U2SURP, ZSWIM3, FBXL14, CAMLG, MFAP3, CENPW, RPAIN, IPMK, RNF113A, CHUK, SPI1,
ZNF709, TRAPPC4, H6PD, CHD8, TRIM44, MRPS14, CDC26, PARP14, CD99P1, PSMC6, ZNF273, PCNX2, CCDC88B, ARMCX6, TMEM164, BIVM, H2BC11, PRPF3, MRPS27, H4C8, TIMELESS, GTF2H3, ZNF485, IL9R, ZNF829,
CNOT1, HIGD2A, PEX13, TIAL1, GPX4, FCHSD1, PROSER3, MIR1538, MAN2A1, SMU1, MCRIP2, GLE1, PCGF6, SUOX, RNF10, LOC388152, SIRAL1, CTNNA1, COX17, IL12RB2, TSPYL5, PCSK7, ELOC, NPC1, ZNF451,
EFCAB7, PPM1G, ECD, DCXR, NDUFA5, DISP1, LASP1, LOC100128881, ARPC1A, DTWD2, PRMT7, ACBD3, RAB28, SKIC8, NUP93, SURF6, SIGLEC6, IKBIP, DUS2, ADAM22, FLT3LG, TOMM7, PRR13, TMEM18, KPNA3,
BOD1L1, LOC643339, DSCC1, LOC339290, HACD3, FKBP7, NFYB, KIAA1328, WAPL, ICMT, DNASE2, EPG5, UTP20, SENP2, LINC00471, EIF4G3, HMOX1, MIR3928, TM7SF3, ADA, MED17, RETREG3, ESYT1, AARSD1, ZWINT,
SDAD1, PPP1R7, PTBP3, DNAJA2, SIRT2, UVRAG, MAP2K3, ABRAXAS1, TPR, TMEM14A, XRCC5, PGRMC1, STAG3L2, VPS50, WDR55, AMACR, USP39, TRNAU1AP, EMC9, MSRB1, SACK1G, SMYD3, SNX3, LOC100131067, CSGALNACT2,
OTUD3, IRF8, CYBB, SPIN2B, NHERF1, ZNF778, FKTN, LOC100499467, RABGGTA, C5orf63, ZNF286B, GPAM, UQCRH, SRP14, SLC49A4, TSR2, AFG3L1P, ARMCX2, DLGAP5, LYL1, ZNF83, SLC50A1, SNORA17A, STIP1, THSD1P1,
LMNTD2, LOC100507250, CRYL1, UMODL1, QTRT1, KIDINS220, RPPH1, DUSP4, AGO1, H2BC12, ZNF784, LOC100505681, ETFA, EXOSC3, CD69, TRPM2, ANAPC1, NAGPA, PLEKHM1P1, ICE2, PSMD12, ARFGAP1, MOB4, IL12RB1, CLNK,
CDKN3, GRPEL1, PTBP1, ZNF211, RIDA, LMBR1L, ZNF45, ZKSCAN7, KAT2A, RPS4Y1, UGDH, AFF4, UQCC2, PLK4, SMCR8, LOC100507501, ABTB2, MAP1LC3B2, MRPS9, PDP2, POLD3, MAP2K5, POMT1, ARAP2, ADPGK,
IRAK3, NOL7, DCBLD2, FNBP4, PEX26, RHEBL1, LOC100287765, LYRM2, TIMM17A, TMPPE, INTS7, REV1, ZSCAN12, FBXL20, MRPS34, BRF2, LIPA, PTPN9, VCPKMT, ATP1B1, VCL, FAM162A, GCC1, EXOSC2, COX5A,
MELK, ZNF674, HM13, IPO11, CDK2, MKRN2, CALU, WDR83OS, USB1, LOC340544, FAM66E, CD46, ABCA5, NGDN, MED11, TPCN2, ISCA1, AAR2, METTL27, RSPH3, PTPDC1, LMTK2, SAP18, PSMC1, CMAHP,
UBE3D, LOC100507466, RPS15, IL6ST, MRPS18C, SPRYD4, EDRF1, MRS2, RIMOC1, PTPN2, U2AF1, CLNS1A, ZMAT1, CYTH3, ERCC6, NAPSA, CHD4, ZNF780B, BCAR3, SEMA7A, SNRNP27, SEPTIN7P9, B3GNT9, UBA52, ATN1,
RAB33B, KIAA0825, CYTH2, SP140L, PSMC3, AMZ2, BTF3, TAF13, SFXN5, H2BC26, LLPH, USP5, ZNF283, SIPA1L3, PNN, CCS, MED1, PMS2P3, ATP5PO, COPZ1, CLIC4, GON4L, FSD1L, IGF2R, CFL1P1,
DHX57, NOL6, ELMOD3, ZNF600, LIG4, NBAS, COX10, CCDC86, ZNF562, PCYT1A, FBXO11, EFHD2, GDF15, BRAT1, EZR, UBP1, PANK4, PIGV, NARF, SLC39A11, BORCS8-MEF2B, NMB, USP51, CDCA2, VAV1,
PLA2G12A, ZNF12, ACTR8, SASS6, ZNF221, MAPK14, SNAPC1, IFT74, ZC3H7B, FOXN2, PDLIM7, TRAPPC11, P3H1, TPGS1, ZRSR2, ERH, SPCS1, MYBBP1A, AKAP17A, CCDC77, ZBTB49, MBTPS2, TANK, UBOX5, PIGU,
TUBG1, SMARCE1, FCGR2B, CDK2AP2, PSMA3, UBALD1, MED21, SOCS4, TASP1, SYNJ1, GGH, DIDO1, RPAP3, LACTB, CYB5R5, ZFP14, ZNF175, UBXN7, UBE3B, CLYBL, RNU5E-1, FOSB, DNAJA1, TSNAX-DISC1, GINM1,
ZNF37BP, TTC41P, QRSL1, RNF8, TMEM150A, TRAFD1, ATOSA, ZBTB17, FCER1G, IGFLR1, ZNF695, DLG1, PAXBP1-AS1, TNFRSF10D, HIF1AN, CNOT11, PACRGL, TTC31, FAM8A1, PICK1, LOC440288, MIS18A, RPA1, PLRG1, ATP5IF1,
APEX2, DENND5A, MRE11, EP400, NUFIP1, TCIRG1, ZNF583, ACOT13, LOC100506023, NUDCD1, CCDC66, TALDO1, SIDT1, NEK9, PRR14, PARP10, CHAC2, FAU, GANAB, SPTLC1, ZNF324, CCNB2, HAUS2, ASXL2, INPP5K,
C9orf78, RABIF, ZNF677, CGGBP1, UXS1, MRPS12, ACAT1, AREL1, ZNHIT6, CYTH4, TFIP11, SMC3, AXDND1, CDKL5, ZNF500, MED18, LOC100132707, IL17RA, SRP19, KAT2B, CDKAL1, LAMTOR2, PARVG, APIP, GNAS-AS1,
POLR1E, SAP30L-AS1, HSPA5, TGFBR1, TNKS2, TRIB1, DCTPP1, SAMSN1, TIMM9, FOXO1, MTHFD2L, LPAR2, FAM227B, UBA1, NELFCD, MGC72080, RDM1, PPP2R3B, VSIR, WDR6, ARHGAP1, HIGD2B, ZNF124, LOC100133091, INO80D,
ALAS1, CWC15, ARMCX1, LRRFIP2, TBC1D8, KCTD12, PEX16, MTERF1, TBC1D19, MNDA, TRMO, NOP53, HSD17B7, UBE2G2, CMSS1, PSMA2, MED31, SPCS2, NDUFAB1, ZC3HAV1L, CDNF, LOC728613, DGKE, HLA-DPB2, POM121C,
KHSRP, OPA1, LOC100289361, RPUSD2, TRIM24, TMEM128, EIF2B3, DNAL1, MYLIP, PAPOLG, FYRD1, LOC652276, XPOT, LOC401397, ZC3HC1, CLN3, USP3, IFT140, ERBB2, ST13, SNORD58C, POLR3C, ZNF717, XRCC1, KDM3A,
ZNF333, NOL10, ARHGAP9, ERCC6L2, LMLN, PSMD6, SZT2, NAA20, USP45, RAB11FIP3, FAM229B, KIF14, CHTF8, LOC100507564, GATD3, IFT88, MITD1, PSME4, H2AC7, CDK11B, COMMD10, ZNF781, PCCA, ZNF512, WDR18,
KANSL3, GALT, RIC3, CDC5L, ACSL1, RNF6, FAM86C1P, CDS2, DNAJC19, SLC38A10, CBLL1, KLHDC4, NSMCE2, ZNF345, RAD18, HERC5, CDC50A, DIAPH1, CAPN7, ATG4B, NCSTN, QNG1, UTP14A, C9orf85, CIP2A,
TIMM21, FARP2, SUMO1, DNAJC11, MOCS2, ZDHHC6, FBXW9, LINC00467, PAK1, NUP88, NDUFAF5, ZNF700, TIMM29, ZNF568, HMGN4, SAP30BP, GLYCTK, IFT56, TNFRSF17, SNORD47, MARCHF8, GADD45GIP1, ZSCAN23, UBTD2, DDX54,
IST1, SH2D2A, VMA12, ZNF788P, RAF1, MRPL49, MIR3188, NUCB2, LILRB4, COPB2, TTPAL, DENND10P1, ZNF169, MED28, ANO5, CCDC159, ARF5, PFDN5, ZNF260, MECR, LRIF1, MT1X, RSAD1, TRNT1, NOTCH2NLA,
ZNF222, CPD, TOP3B, CRIP3, SUPT5H, FRYL, UHRF2, MCRS1, KNL1, ZNF614, NRARP, HNRNPA1L2, RBSN, HPS6, APBA3, TDG, KLC2, NQO1, LOC387647, ASB8, ADCK5, MAGOH, UBE2K, TINF2, UBE2D1

Gene set: POLR2A GM12891 hg19
